# cataract 17 multiple types

Organism: Homo sapiens
Source: Alliance of Genome Resources disease annotations
Evidence codes: IAGP association of genotype and phenotype

A cataract that has material basis in heterozygous or homozygous mutation in the beta-B1 crystallin gene (CRYBB1) on chromosome 22q12.

Associated genes (1):
- CRYBB1 (crystallin beta B1): implicated, IAGP

Identifier: DOID:0110270
Synonyms: CATARACT 17; CATARACT 17, MULTIPLE TYPES, WITH OR WITHOUT MICROCORNEA; Cataract, Congenital Nuclear, Autosomal Recessive 3; CATCN3; CRYBB1-RELATED DISORDER; CTRCT17
Parent terms: is a autosomal dominant disease; is a autosomal recessive disease; is a cataract; is a Hereditary Eye Diseases
